Hypokalemic Tubulopathy and Deafness
Rattus norvegicus, Rat Genome Database disease ontology annotations

This disease is an autosomal recessive disorder characterized by hypokalemic tubulopathy with renal salt wasting, disturbed acid-base homeostasis, and sensorineural deafness.

Identifier: DOID:9003275
Synonyms: HKTD
Parent terms: is a Familial Hypokalemia; is a Deafness
Evidence codes: ISO sequence orthology

Genes annotated directly (1):
- Kcnj16 (potassium inwardly-rectifying channel, subfamily J, member 16): ISO from OMIM; ISO from ClinVar PMID:25741868
